Organism: Homo sapiens
Source: Enrichr library PFOCR Pathways 2023
Set type: genes read from a pathway figure of a published paper
Resource: https://pfocr.wikipathways.org/

Genes (13):
- CDC37 (cell division cycle 37, HSP90 cochaperone)
- CDK2 (cyclin dependent kinase 2)
- CDK4 (cyclin dependent kinase 4)
- CDK6 (cyclin dependent kinase 6)
- E2F1 (E2F transcription factor 1)
- EZH2 (enhancer of zeste 2 polycomb repressive complex 2 subunit)
- HDAC3 (histone deacetylase 3)
- IL22 (interleukin 22)
- IL22B
- PHLPP1 (PH domain and leucine rich repeat protein phosphatase 1)
- PLP2 (proteolipid protein 2)
- PTEN (phosphatase and tensin homolog)
- SPEN (spen family transcriptional repressor)

Set: PMC7482807 F4
Study: PMC7482807
